# Motor Cortex-cluster-PVALB+ HHIPL1+ Layer 2-5 GABAergic Neuron

Organism: Homo sapiens
Source: Enrichr library Azimuth 2023
Set type: marker genes of a cell type
Resource: https://azimuth.hubmapconsortium.org/

Genes (9):
- ADAMTS20 (ADAM metallopeptidase with thrombospondin type 1 motif 20)
- EPHA3 (EPH receptor A3)
- GPR149 (G protein-coupled receptor 149)
- HHIPL1 (HHIP like 1)
- PLEKHG1 (pleckstrin homology and RhoGEF domain containing G1)
- POSTN (periostin)
- POU6F2 (POU class 6 homeobox 2)
- PVALB (parvalbumin)
- TAC1 (tachykinin precursor 1)
